Organism: Homo sapiens
Source: ChEA3 tissue library, retina
Content: genes co-expressed with the factor in samples of this tissue

Co-expressed genes (300):
PIWIL1, FAM222A, CABP1, CHRNA2, ZNF483, MAPDA, GRM1, HYDIN, AKNA, PIGH, BCAS3, FLACC1, ARHGEF9, NIM1K, CACNA1D, PLA2G4C, GPR155, TMEM266, KCNJ9, GRM7, ZNF844, CLDN5, TRAPPC12, HECW1, SPTBN4,
BBS5, ARSG, PRKN, SLC8A3, SLC7A14, ZNF385C, MED9, CDKL5, PCBP3, KRT17P1, RP11-515E23.1, CKMT1A, CCDC40, CNTNAP5, MEF2C, GAD2, ARHGAP26, IFT38, ZC3H6, SLC6A1, TNR, MATN1, ZNF229, PPARGC1B, ANKS1B,
PREX2, ZNF470, DRC9, GABRG3, RNFT2, B3GAT1, PGBD5, PTPRT, MIR9-1HG, ACTR3B, TMEM138, SYNE3, CHRNB2, PKD1L1, KCNJ3, GABRB2, KCNE3, FRMPD2, U2AF1L4, RBM23, TMCC2, MTUS1, CACNA1C, DGKB, PPT2,
SCN2B, PCSK1, CTTNBP2, ZMAT4, RAB3IP, KIAA0825, ZNF441, AGT, ZNF875, GRM5, PPM1K, RAX2, SNTG2, NTM, CCDC127, ZNF525, NEURL1, LHFPL4, TOGARAM1, SCD5, GABRB3, ALDH2, ALMS1, LRRC4C, SLC35F4,
NMUR1, CFAP65, GABRA1, DCLK3, KRT40, TENM2, RDH8, NEUROD2, SAXO5, AMER3, REEP2, MAGI2, HLA-DPB1, SLC15A3, BSPRY, PHACTR3, RP11-822E23.6, TMEM220, PPP2R2B, FRMPD2B, WWOX, KCNB1, SYNPR, KASH5, GABRA6,
ELMOD1, TAOK3, CKB, NDUFA9, FGGY, BRD10, UNC79, NRL, PDE8B, VIPR1, IFT22, RYR2, TRAPPC2, AMPH, NDP, FAM161B, COG2, FAM107A, RP11-480I12.9, IGF1, TTLL5, RTN4RL1, USH1G, NLRC3, PLEKHM3,
DSCAML1, KIF9, MCF2L2, CASZ1, B3GALT4, SAMD15, CSMD1, MAPK4, UNC13C, RP11-364B6.2, AANAT, SEC14L5, KAT7, DNAH2, BRD3OS, MARCHF3, GLB1L2, CFC1, TRAJ35, KCNC4, SLC13A5, HLF, FUT3, PCSK2, DLGAP3,
ALPL, LRIT1, SERF1A, DNM3, PLPP7, CDH12, LRTM1, SLC6A11, RP1L1, HPCA, LYPD5, SLC32A1, PDZRN4, PAIP2B, GRK7, GABRG2, UBE2QL1, MYL4, AP3B2, DNAH7, CASQ1, WSCD2, GRIA3, CTD-2062F14.2, EFCAB6,
NEK10, SAMD11, GUCA1C, KLHL8, JAKMIP1, RPS6KA6, ANGEL1, WDR20, PGA5, CFAP221, RGS9, GPR75, KCNJ14, PRMT8, SLC24A4, GSG1, PER2, CACNB2, SCAMP5, NRTN, PLXDC1, HSF5, BCO2, NTRK3, RP11-586D19.1,
REPS2, CNNM2, LRRC24, PSD, CNTNAP2, ZFAT, NAPG, SYCE1L, CTXND1, ZFR2, SLC2A11, DHRS11, CABP4, PLEKHB1, C4orf50, SORL1, DTNBP1, EML6, EIF4E1B, LBHD1, ZNF568, ARHGAP44, FBXO36, GLDN, SLC5A7,
DLGAP1, ZPBP, GNAZ, SNX27, GABRR1, AC025335.1, TRMT9B, MYO5B, RGS9BP, LSAMP, CAMK2B, ACYP2, KIAA1614, TCEANC, PCDH15, HCN1, SYNGR1, PDE6C, DBP, AC006509.7, KCNH2, REEP6, SLC12A5, LL0XNC01-16G2.1, HLA-DRA,
AMN1, LAMP5, KIF1A, FGD4, LASP1NB, SPATA6, RP11-624J6.2, SSTR3, KCNJ2, PPIP5K1, PACSIN1, PCSK6, CEP112, PTPRU, DNAH9, MAP4K1, ASAH2B, AC073464.4, HPCAL4, KCNN2, DRD1, DUSP26, RSPH1, DRC3, TRAJ12

Transcription factor: ZNF835 (zinc finger protein 835)
